# hsa-miR-3166

Organism: Homo sapiens
Source: Harmonizome dataset TargetScan Predicted Nonconserved microRNA Targets
Set type: microRNA
Association: target gene-microRNA associations predicted using nonconserved miRNA seed sequences
Measurement: association by computational motif search

Genes (362):
SLAIN2, CD1E, PPARD, PPP2R5C, NSA2, POM121L12, ARL15, TTC31, ZNF519, HMGN3, RSAD2, CDK19, TIMM21, SLC25A5, GREM2, TRAM1L1, STK17B, PUDP, SEC23IP, ZNF611, SHC4, ATP2C1, GOLGA7, PTH2R, ASB14,
CYLD, TUBB6, LINC02860, ZBTB8A, ZNF626, IER3, IL17RA, BRMS1L, LOC253044, ZNF699, BLTP1, SMNDC1, RFWD3, COL13A1, RPL31, CCDC169, PTPN2, SMIM19, SKAP2, GRK3, SWT1, CEP72, PITPNB, HOXD8, NUP62CL,
MRPS21, NPFF, KCNMB3, API5, INTS9, EDA2R, BAIAP3, POLR3F, KDM4C, PWWP3B, ERBIN, C7orf25, SUPT3H, PUS7L, SUCNR1, PODXL, CD5L, HYAL3, RIPK1, MRFAP1, HSPA12A, RCCD1, TLN2, PRSS16, ZNF561,
CAAP1, TAF11, AP5M1, TWF1, SPAG8, KRT74, NEB, DDX46, ENTPD6, VPS18, SULT1A3, HMGCR, SULT1A4, APBB1, THAP10, OR10H2, CLIC2, ERO1B, ARHGEF37, CHMP5, ZNF780A, TRAPPC9, DNASE2, MDGA2, TBX3,
SNX13, FRMPD2, TENM3, ZNF449, ZNF263, RP1L1, ZNF19, MIMS1, B3GLCT, FAM153A, ARRDC5, CA10, GABPA, CBLN4, KLHL24, PHYKPL, PRKCH, DPYSL5, CEP68, HS3ST5, SLA, TLL2, KDM4E, EXOSC2, TIPE1,
TMPO, CDH16, MINDY4, ABI3, MRPS23, CHRNA7, PHF23, PSAP, LAMA4, C12orf43, SPRING1, TNIP2, ALDH1L1, LY6S-AS1, STX6, BTG2, WWTR1, GPATCH2L, CEP97, TTC3, RNF139, LYSMD3, MTMR4, TRAK2, MGST3,
MGAT4A, UBXN2B, CRHR2, CPNE7, CEP85L, SEC62, DCUN1D1, UQCRB, CHRFAM7A, USP30, DAB2, SOAT2, LAMP1, SUCO, LYSMD2, MLLT10, MUC21, FBXL3, FOXRED2, DNAL1, CSNK1G1, CHST3, CCND3, CCNG2, SLC26A2,
ABCA3, HERPUD1, FAM169A, HNRNPA2B1, MARCHF3, MTF2, RHOC, USP40, PRSS23, LDLRAP1, ARHGAP11A, RPL22, ZNF324B, THAP3, TRAT1, CRTC3, FLVCR2, C2CD4D, MPEG1, RPS6KA6, ERLIN2, KIRREL1, DISC1, PEG3, CASD1,
FAM53C, KIF1B, CEACAM6, SCNN1D, ASB11, USP37, MAP3K20, CLDN19, C3orf38, ZCRB1, VCP, TMPRSS13, VCPKMT, CCDC12, DNAJA2, CYB5D1, SLC22A5, COL9A1, APCS, HTATIP2, SLC26A6, CAPNS1, GLB1L2, CASP1, SLC35E1,
GADD45B, FAM153CP, RFXAP, PCSK1, KLK10, PLXNA3, CMKLR2, USH1G, PRDM7, PKP1, PFDN1, SYVN1, COLQ, MS4A1, CARD16, ZNF329, N4BP1, U2AF1, YPEL5, ZSWIM7, HYCC1, PFDN4, PLK1, KRTAP2-2, TMEM127,
TPP1, INTS7, SECISBP2, NAT14, TRAF2, CAPN3, ZNF365, CSNK1A1, POFUT2, UNC13A, CC2D2B, FBXO21, TXNRD3, VPS28, PFKFB2, NCK1, UTP14C, ALDH1A1, CLEC2L, LIPA, SLC16A9, OAS3, GAN, IKZF5, XKR5,
PICALM, ETFBKMT, GPD1L, CDKL4, PCM1, UVRAG, DDC, ALG5, DLD, DUSP28, ANGEL2, STRA6, HPS1, ZNF280C, TOPBP1, ANO2, PRRG4, POP1, SLC6A15, HTT, FUT1, UBASH3A, MPP1, ARHGAP42, GYS1,
ECSCR, KIF4A, SGTB, ARID3A, MAGOHB, PPP1R9A, TMEM9B, KCNK13, SACM1L, DSEL, ZNF333, EYA1, SLC17A4, SPOP, HGH1, PGS1, UNKL, CHST6, TMEM39A, DSCAM, KIR2DL4, PRPF19, ANKRA2, IFT54, EIF3B,
CLSTN2, NIPSNAP3A, GRHL3, GNPDA2, UGDH, SFTPB, DIPK1C, TLCD3A, CREBRF, KCNC4, IKBKB, ADAP2, SIGLECL1, ADARB1, PTHLH, SULT4A1, TMEM17, DPY19L2, ZNF648, DDX50, SLC24A1, SMIM21, ERN1, MRPS10, GYPC,
CDK5R2, COX15, RGPD1, RGPD2, FNDC7, PDE4DIP, CNOT7, FOXJ3, BMP7, TSPAN14, ZFAND3, PIK3R5

Link: http://www.targetscan.org/cgi-bin/targetscan/vert_70/targetscan.cgi?mirg=hsa-miR-3166
